Organism: Homo sapiens
Source: Harmonizome dataset GO Biological Process Annotations 2025
Set type: biological process
Association: gene-biological process associations from curated gene annotations
Measurement: association by literature curation

Genes (10):
- AXL (AXL receptor tyrosine kinase)
- CCL19 (C-C motif chemokine ligand 19)
- CCL21 (C-C motif chemokine ligand 21)
- CCR7 (C-C motif chemokine receptor 7)
- CXCL12 (C-X-C motif chemokine ligand 12)
- GAS6 (growth arrest specific 6)
- LGALS9 (galectin 9)
- LILRB1 (leukocyte immunoglobulin like receptor B1)
- LYN (LYN proto-oncogene, Src family tyrosine kinase)
- RAPGEF2 (Rap guanine nucleotide exchange factor 2)

Gene list: regulation of dendritic cell apoptotic process
Any process that modulates the frequency, rate or extent of dendritic cell apoptotic process. (Gene Ontology, GO_2000668)
Link: http://amigo.geneontology.org/amigo/term/GO:2000668
